Gene set: IFNA5
Species: Homo sapiens
Database: Enrichr library BioPlex 2017
Set type: proteins that physically interact with the named protein or belong to its complex
Resource: http://bioplex.hms.harvard.edu/

Genes (10):
- IFIT1 (interferon induced protein with tetratricopeptide repeats 1)
- IFNA13 (interferon alpha 13)
- IFNA14 (interferon alpha 14)
- IFNA17 (interferon alpha 17)
- IFNA2 (interferon alpha 2)
- IFNA4 (interferon alpha 4)
- IFNA6 (interferon alpha 6)
- ISG15 (ISG15 ubiquitin like modifier)
- SURF1 (SURF1 cytochrome c oxidase assembly factor)
- UBR3 (ubiquitin protein ligase E3 component n-recognin 3)
